# phosphatidylethanolamine flippase activity

Organism: Homo sapiens
Source: Gene Ontology annotations
Aspect: molecular function
Evidence codes: IDA direct assay; IEA electronic annotation; IMP mutant phenotype; ISS sequence or structural similarity

Catalysis of the movement of phosphatidylethanolamine from the exoplasmic to the cytosolic leaflet of a membrane, using energy from the hydrolysis of ATP.

Genes annotated directly (5):
- ATP11A (ATPase phospholipid transporting 11A): enables, IDA PMID:25315773; IDA PMID:25947375; IDA PMID:26567335; IMP PMID:36300302; 1 more
- ABCA4 (ATP binding cassette subfamily A member 4): enables, IDA (part of phospholipid translocation; has input 1,2-dioleoyl-sn-glycero-3-phosphoethanolamine zwitterion) PMID:24097981
- ABCB1 (ATP binding cassette subfamily B member 1): enables, IDA (part of phospholipid translocation) PMID:8898203
- ATP11C (ATPase phospholipid transporting 11C (ATP11C blood group)): enables, IDA PMID:24904167; IDA PMID:25315773; IDA PMID:32493773; IEA
- ATP8A2 (ATPase phospholipid transporting 8A2): enables, ISS

Complexes and other annotated entities (2):
- ATP11A (ATPase phospholipid transporting 11A): enables, IDA PMID:25315773; IDA PMID:25947375; IDA PMID:26567335; IMP PMID:36300302; 1 more
- ATP11C (ATPase phospholipid transporting 11C (ATP11C blood group)): enables, IDA PMID:24904167; IDA PMID:25315773; IDA PMID:32493773; IEA

Identifier: GO:0090555
Synonyms: phosphatidylethanolamine flippase activity (exoplasmic to cytosolic leaflet)
Parent terms: is a glycerophospholipid flippase activity
